gata6
Homo sapiens, Harmonizome dataset GeneRIF Biological Term Annotations

GATA binding protein 6. This gene is a member of a small family of zinc finger transcription factors that play an important role in the regulation of cellular differentiation and organogenesis during vertebrate development. This gene is expressed during early embryogenesis and localizes to endo- and mesodermally derived cells during later embryogenesis and thereby plays an important role in gut, lung, and heart development. Mutations in this gene are associated with several congenital defects. [provided by RefSeq, Mar 2012] (NCBI Entrez Gene Database, 2627)

Set type: biological term
Association: gene-biological term associations from literature-supported statements describing functions of genes
Measurement: association by literature curation

Genes (44):
- ABCG5 (ATP binding cassette subfamily G member 5)
- ABCG8 (ATP binding cassette subfamily G member 8)
- ACTA2 (actin alpha 2, smooth muscle)
- AGTR2 (angiotensin II receptor type 2)
- BMP4 (bone morphogenetic protein 4)
- CASP8 (caspase 8)
- CAV1 (caveolin 1)
- CDKN1A (cyclin dependent kinase inhibitor 1A)
- CHRNA7 (cholinergic receptor nicotinic alpha 7 subunit)
- CYB5A (cytochrome b5 type A)
- DKK1 (dickkopf Wnt signaling pathway inhibitor 1)
- DUSP16 (dual specificity phosphatase 16)
- FAS (Fas cell surface death receptor)
- FASLG (Fas ligand)
- FHIT (fragile histidine triad diadenosine triphosphatase)
- GATA2 (GATA binding protein 2)
- GATA3 (GATA binding protein 3)
- GATA4 (GATA binding protein 4)
- GATA6 (GATA binding protein 6)
- HAMP (hepcidin antimicrobial peptide)
- HNF4A (hepatocyte nuclear factor 4 alpha)
- HOPX (HOP homeobox)
- MED1 (mediator complex subunit 1)
- MGMT (O-6-methylguanine-DNA methyltransferase)
- NFKB1 (nuclear factor kappa B subunit 1)
- NKX2-5 (NK2 homeobox 5)
- NOX1 (NADPH oxidase 1)
- NR5A1 (nuclear receptor subfamily 5 group A member 1)
- PLAU (plasminogen activator, urokinase)
- PLXNA2 (plexin A2)
- POU5F1 (POU class 5 homeobox 1)
- PPP1R14A (protein phosphatase 1 regulatory inhibitor subunit 14A)
- RARB (retinoic acid receptor beta)
- SEMA3C (semaphorin 3C)
- SOX2 (SRY-box transcription factor 2)
- SP1 (Sp1 transcription factor)
- SP3 (Sp3 transcription factor)
- SULT2A1 (sulfotransferase family 2A member 1)
- TGFBR1 (transforming growth factor beta receptor 1)
- TNC (tenascin C)
- TP63 (tumor protein p63)
- WNT8B (Wnt family member 8B)
- ZFPM1 (zinc finger protein, FOG family member 1)
- ZFPM2 (zinc finger protein, FOG family member 2)
